Gene list: regulation of protein modification process (GO:0031399)
Species: Danio rerio
Database: FishEnrichr library GO Biological Process 2018
Set type: genes annotated to a Gene Ontology biological process

Genes (12):
- adcy5 (adenylate cyclase 5)
- crppa (CDP-L-ribitol pyrophosphorylase A)
- fkrp (fukutin related protein)
- fktn (fukutin)
- paf1 (PAF1 homolog, Paf1/RNA polymerase II complex component)
- parga (poly (ADP-ribose) glycohydrolase a)
- pargl (poly (ADP-ribose) glycohydrolase, like)
- ppp1r14aa (protein phosphatase 1, regulatory (inhibitor) subunit 14Aa)
- ppp1r14ab (protein phosphatase 1, regulatory (inhibitor) subunit 14Ab)
- ppp1r14ba (protein phosphatase 1, regulatory (inhibitor) subunit 14Ba)
- ppp1r14bb (protein phosphatase 1, regulatory (inhibitor) subunit 14Bb)
- ppp1r14c (protein phosphatase 1, regulatory (inhibitor) subunit 14C)
